# retinal binding

Organism: Rattus norvegicus
Source: Gene Ontology annotations
Aspect: molecular function
Evidence codes: IDA direct assay

Binding to retinal, one of the forms of vitamin A. Retinal plays an important role in the visual process in most vertebrates, combining with opsins to form visual pigments in the retina.

Genes annotated directly (4):
- Rho (rhodopsin): enables, IDA PMID:2525480; IDA PMID:8814134
- Akr1b15 (aldo-keto reductase family 1 member B15): enables, IDA PMID:20709016
- Aldh1a2 (aldehyde dehydrogenase 1 family, member A2): enables, IDA PMID:8663198
- Akr1b10 (aldo-keto reductase family 1 member B10): enables, IDA PMID:20709016

Further genes annotated to more specific terms (7):
- Opn3 (opsin 3)
- Cyp2w1 (cytochrome P450, family 2, subfamily w, polypeptide 1)
- Opn4 (opsin 4)
- Rlbp1 (retinaldehyde binding protein 1)
- Opn5 (opsin 5)
- Adh4 (alcohol dehydrogenase 4 (class II), pi polypeptide)
- Abca4 (ATP binding cassette subfamily A member 4)

Identifier: GO:0016918
Synonyms: retinaldehyde binding
Parent terms: is a retinoid binding; is a vitamin binding
Child terms with annotated genes: 11-cis retinal binding (6); all-trans retinal binding (4)
